# voltage-gated sodium channel activity

Organism: Rattus norvegicus
Source: Gene Ontology annotations
Aspect: molecular function
Evidence codes: IBA biological aspect of ancestor; IDA direct assay; IEA electronic annotation; IMP mutant phenotype; ISO sequence orthology; ISS sequence or structural similarity; TAS traceable author statement

Enables the transmembrane transfer of a sodium ion by a voltage-gated channel. A voltage-gated channel is a channel whose open state is dependent on the voltage across the membrane in which it is embedded.

Genes annotated directly (18):
- Cacna1g (calcium voltage-gated channel subunit alpha1 G): enables, IBA
- Cacna1h (calcium voltage-gated channel subunit alpha1 H): enables, IBA
- Cacna1i (calcium voltage-gated channel subunit alpha1 I): enables, IBA
- Hcn1 (hyperpolarization-activated cyclic nucleotide-gated potassium channel 1): enables, IEA; ISO
- Hcn2 (hyperpolarization activated cyclic nucleotide gated potassium and sodium channel 2): enables, IEA; ISO
- Nalcn (sodium leak channel, non-selective): enables, ISS; ISO
- Scn10a (sodium voltage-gated channel alpha subunit 10): enables, IDA PMID:8538791; IEA; ISO
- Scn11a (sodium voltage-gated channel alpha subunit 11): enables, IDA PMID:10196578; IEA; IBA; ISO
- Scn1a (sodium voltage-gated channel alpha subunit 1): enables, IMP PMID:17273863; TAS PMID:3754035; IEA; IBA; 1 more
- Scn2a (sodium voltage-gated channel alpha subunit 2): enables, IDA PMID:24297919; IDA PMID:2442385; IDA PMID:28029095; IEA; 2 more
- Scn2b (sodium voltage-gated channel beta subunit 2): enables, IDA PMID:8521473
- Scn3a (sodium voltage-gated channel alpha subunit 3): enables, TAS PMID:14523090; IEA; IBA; ISO
- Scn4a (sodium voltage-gated channel alpha subunit 4): enables, TAS PMID:9613589; IEA; ISS; IBA; 1 more
- Scn5a (sodium voltage-gated channel alpha subunit 5): enables, IEA; ISS; ISO
- Scn7a (sodium voltage-gated channel alpha subunit 7): enables, IEA
- Scn8a (sodium voltage-gated channel alpha subunit 8): enables, IMP PMID:17273863; IDA PMID:9603190; IEA; IBA; 1 more
- Scn9a (sodium voltage-gated channel alpha subunit 9): enables, IEA; ISS; IBA; ISO
- Tpcn1 (two pore segment channel 1): enables, ISS; IEA; ISO

Genes annotated directly: enables, ISO (4):
Hcn3, Hcn4, Scn4b, Tmem43

Shown not to apply (1):
- Tpcn2 (two pore segment channel 2): enables, ISO

Further genes annotated to more specific terms (1):
Scn3b

Identifier: GO:0005248
Synonyms: voltage gated sodium channel activity; voltage-dependent sodium channel activity; voltage-gated sodium ion channel activity; voltage-sensitive sodium channel
Parent terms: is a sodium channel activity
Child terms with annotated genes: voltage-gated sodium channel activity involved in cardiac muscle cell action potential (5)
